Organism: Homo sapiens
Source: miEAA, GO Annotations indirect mature (part 1 of 2)

microRNAs (1897):
hsa-let-7a-2-3p, hsa-let-7a-3p, hsa-let-7a-5p, hsa-let-7b-3p, hsa-let-7b-5p, hsa-let-7c-5p, hsa-let-7d-5p, hsa-let-7e-5p, hsa-let-7f-1-3p, hsa-let-7f-2-3p, hsa-let-7f-5p, hsa-let-7g-3p, hsa-let-7g-5p, hsa-let-7i-5p, hsa-miR-1-3p, hsa-miR-1-5p, hsa-miR-100-3p, hsa-miR-100-5p, hsa-miR-101-3p, hsa-miR-101-5p, hsa-miR-103a-2-5p, hsa-miR-103a-3p, hsa-miR-105-5p, hsa-miR-106a-5p, hsa-miR-106b-3p,
hsa-miR-106b-5p, hsa-miR-107, hsa-miR-10a-3p, hsa-miR-10a-5p, hsa-miR-10b-3p, hsa-miR-10b-5p, hsa-miR-1178-3p, hsa-miR-1178-5p, hsa-miR-1179, hsa-miR-1180-3p, hsa-miR-1180-5p, hsa-miR-1181, hsa-miR-1182, hsa-miR-1184, hsa-miR-1185-1-3p, hsa-miR-1185-2-3p, hsa-miR-1185-5p, hsa-miR-1193, hsa-miR-1197, hsa-miR-1199-3p, hsa-miR-1199-5p, hsa-miR-1200, hsa-miR-1202, hsa-miR-1204, hsa-miR-1205,
hsa-miR-1206, hsa-miR-1207-3p, hsa-miR-1207-5p, hsa-miR-122-3p, hsa-miR-122-5p, hsa-miR-1224-3p, hsa-miR-1224-5p, hsa-miR-1225-3p, hsa-miR-1225-5p, hsa-miR-1226-3p, hsa-miR-1227-3p, hsa-miR-1227-5p, hsa-miR-1228-3p, hsa-miR-1229-3p, hsa-miR-122b-3p, hsa-miR-122b-5p, hsa-miR-1233-3p, hsa-miR-1233-5p, hsa-miR-1234-3p, hsa-miR-1236-3p, hsa-miR-1236-5p, hsa-miR-1237-3p, hsa-miR-1238-3p, hsa-miR-124-3p, hsa-miR-124-5p,
hsa-miR-1243, hsa-miR-1244, hsa-miR-1245a, hsa-miR-1245b-3p, hsa-miR-1247-3p, hsa-miR-1248, hsa-miR-1249-5p, hsa-miR-1250-3p, hsa-miR-1251-3p, hsa-miR-1252-3p, hsa-miR-1252-5p, hsa-miR-1253, hsa-miR-1255a, hsa-miR-1255b-5p, hsa-miR-1257, hsa-miR-125a-3p, hsa-miR-125a-5p, hsa-miR-125b-1-3p, hsa-miR-125b-2-3p, hsa-miR-125b-5p, hsa-miR-126-3p, hsa-miR-126-5p, hsa-miR-1261, hsa-miR-1262, hsa-miR-1263,
hsa-miR-1264, hsa-miR-1265, hsa-miR-1266-3p, hsa-miR-1268a, hsa-miR-1268b, hsa-miR-1269a, hsa-miR-1269b, hsa-miR-127-3p, hsa-miR-1271-3p, hsa-miR-1271-5p, hsa-miR-1272, hsa-miR-1273h-5p, hsa-miR-1275, hsa-miR-1277-3p, hsa-miR-1277-5p, hsa-miR-1278, hsa-miR-1279, hsa-miR-128-1-5p, hsa-miR-128-2-5p, hsa-miR-128-3p, hsa-miR-1281, hsa-miR-1283, hsa-miR-1284, hsa-miR-1285-3p, hsa-miR-1285-5p,
hsa-miR-1286, hsa-miR-1287-5p, hsa-miR-1288-3p, hsa-miR-1288-5p, hsa-miR-1289, hsa-miR-129-1-3p, hsa-miR-129-2-3p, hsa-miR-129-5p, hsa-miR-1291, hsa-miR-1292-3p, hsa-miR-1293, hsa-miR-1294, hsa-miR-1295b-3p, hsa-miR-1295b-5p, hsa-miR-1296-3p, hsa-miR-1296-5p, hsa-miR-1297, hsa-miR-1298-5p, hsa-miR-1301-3p, hsa-miR-1302, hsa-miR-1303, hsa-miR-1304-3p, hsa-miR-1304-5p, hsa-miR-1305, hsa-miR-1306-5p,
hsa-miR-1307-3p, hsa-miR-130a-3p, hsa-miR-130a-5p, hsa-miR-130b-3p, hsa-miR-130b-5p, hsa-miR-132-3p, hsa-miR-1321, hsa-miR-1323, hsa-miR-1324, hsa-miR-133a-3p, hsa-miR-133a-5p, hsa-miR-133b, hsa-miR-134-5p, hsa-miR-1343-3p, hsa-miR-1343-5p, hsa-miR-135a-5p, hsa-miR-135b-3p, hsa-miR-135b-5p, hsa-miR-136-3p, hsa-miR-137-3p, hsa-miR-138-2-3p, hsa-miR-138-5p, hsa-miR-139-3p, hsa-miR-139-5p, hsa-miR-140-3p,
hsa-miR-140-5p, hsa-miR-141-3p, hsa-miR-141-5p, hsa-miR-142-3p, hsa-miR-142-5p, hsa-miR-143-3p, hsa-miR-143-5p, hsa-miR-144-3p, hsa-miR-144-5p, hsa-miR-145-3p, hsa-miR-145-5p, hsa-miR-1468-3p, hsa-miR-1468-5p, hsa-miR-146a-3p, hsa-miR-146a-5p, hsa-miR-146b-3p, hsa-miR-146b-5p, hsa-miR-1470, hsa-miR-147a, hsa-miR-148a-3p, hsa-miR-148a-5p, hsa-miR-148b-3p, hsa-miR-149-3p, hsa-miR-149-5p, hsa-miR-150-3p,
hsa-miR-150-5p, hsa-miR-151a-3p, hsa-miR-151a-5p, hsa-miR-151b, hsa-miR-152-3p, hsa-miR-152-5p, hsa-miR-153-3p, hsa-miR-153-5p, hsa-miR-1538, hsa-miR-155-5p, hsa-miR-1587, hsa-miR-15a-3p, hsa-miR-15a-5p, hsa-miR-15b-3p, hsa-miR-15b-5p, hsa-miR-16-1-3p, hsa-miR-16-5p, hsa-miR-17-3p, hsa-miR-17-5p, hsa-miR-181a-2-3p, hsa-miR-181a-5p, hsa-miR-181b-5p, hsa-miR-181c-3p, hsa-miR-181c-5p, hsa-miR-181d-3p,
hsa-miR-181d-5p, hsa-miR-182-3p, hsa-miR-182-5p, hsa-miR-1825, hsa-miR-1827, hsa-miR-183-3p, hsa-miR-183-5p, hsa-miR-184, hsa-miR-185-3p, hsa-miR-185-5p, hsa-miR-186-3p, hsa-miR-186-5p, hsa-miR-188-3p, hsa-miR-188-5p, hsa-miR-18a-3p, hsa-miR-18a-5p, hsa-miR-18b-5p, hsa-miR-1908-3p, hsa-miR-1908-5p, hsa-miR-1909-3p, hsa-miR-190a-3p, hsa-miR-190a-5p, hsa-miR-190b-5p, hsa-miR-1910-3p, hsa-miR-1910-5p,
hsa-miR-1911-3p, hsa-miR-1911-5p, hsa-miR-1912-3p, hsa-miR-1913, hsa-miR-1914-5p, hsa-miR-1915-3p, hsa-miR-1915-5p, hsa-miR-192-3p, hsa-miR-192-5p, hsa-miR-193a-3p, hsa-miR-193a-5p, hsa-miR-193b-3p, hsa-miR-193b-5p, hsa-miR-194-5p, hsa-miR-195-3p, hsa-miR-195-5p, hsa-miR-196a-5p, hsa-miR-196b-5p, hsa-miR-197-3p, hsa-miR-1972, hsa-miR-1976, hsa-miR-198, hsa-miR-199a-3p, hsa-miR-199a-5p, hsa-miR-199b-3p,
hsa-miR-199b-5p, hsa-miR-19a-3p, hsa-miR-19a-5p, hsa-miR-19b-1-5p, hsa-miR-19b-2-5p, hsa-miR-19b-3p, hsa-miR-200a-3p, hsa-miR-200a-5p, hsa-miR-200b-3p, hsa-miR-200b-5p, hsa-miR-200c-3p, hsa-miR-200c-5p, hsa-miR-202-3p, hsa-miR-202-5p, hsa-miR-203a-3p, hsa-miR-203a-5p, hsa-miR-203b-3p, hsa-miR-204-3p, hsa-miR-204-5p, hsa-miR-205-3p, hsa-miR-205-5p, hsa-miR-2053, hsa-miR-2054, hsa-miR-206, hsa-miR-208a-5p,
hsa-miR-208b-5p, hsa-miR-20a-3p, hsa-miR-20a-5p, hsa-miR-20b-3p, hsa-miR-20b-5p, hsa-miR-21-3p, hsa-miR-21-5p, hsa-miR-210-3p, hsa-miR-211-3p, hsa-miR-211-5p, hsa-miR-2110, hsa-miR-2114-3p, hsa-miR-2114-5p, hsa-miR-2115-3p, hsa-miR-2115-5p, hsa-miR-2116-3p, hsa-miR-212-3p, hsa-miR-212-5p, hsa-miR-214-3p, hsa-miR-214-5p, hsa-miR-215-5p, hsa-miR-216a-3p, hsa-miR-216a-5p, hsa-miR-216b-3p, hsa-miR-217-5p,
hsa-miR-218-1-3p, hsa-miR-218-2-3p, hsa-miR-218-5p, hsa-miR-219a-5p, hsa-miR-219b-3p, hsa-miR-22-3p, hsa-miR-22-5p, hsa-miR-221-3p, hsa-miR-221-5p, hsa-miR-222-3p, hsa-miR-222-5p, hsa-miR-223-3p, hsa-miR-223-5p, hsa-miR-224-3p, hsa-miR-224-5p, hsa-miR-2276-3p, hsa-miR-2276-5p, hsa-miR-2278, hsa-miR-2392, hsa-miR-23a-3p, hsa-miR-23a-5p, hsa-miR-23b-3p, hsa-miR-23b-5p, hsa-miR-23c, hsa-miR-24-2-5p,
hsa-miR-24-3p, hsa-miR-2467-3p, hsa-miR-2467-5p, hsa-miR-25-3p, hsa-miR-25-5p, hsa-miR-2682-5p, hsa-miR-26a-2-3p, hsa-miR-26a-5p, hsa-miR-26b-3p, hsa-miR-26b-5p, hsa-miR-27a-3p, hsa-miR-27a-5p, hsa-miR-27b-3p, hsa-miR-28-3p, hsa-miR-28-5p, hsa-miR-2861, hsa-miR-296-3p, hsa-miR-296-5p, hsa-miR-297, hsa-miR-298, hsa-miR-299-3p, hsa-miR-299-5p, hsa-miR-29a-3p, hsa-miR-29a-5p, hsa-miR-29b-1-5p,
hsa-miR-29b-2-5p, hsa-miR-29b-3p, hsa-miR-29c-3p, hsa-miR-300, hsa-miR-301a-3p, hsa-miR-301a-5p, hsa-miR-301b-3p, hsa-miR-301b-5p, hsa-miR-302a-3p, hsa-miR-302a-5p, hsa-miR-302b-3p, hsa-miR-302b-5p, hsa-miR-302c-3p, hsa-miR-302c-5p, hsa-miR-302d-3p, hsa-miR-302d-5p, hsa-miR-302e, hsa-miR-302f, hsa-miR-3064-3p, hsa-miR-3064-5p, hsa-miR-3065-5p, hsa-miR-3074-3p, hsa-miR-3074-5p, hsa-miR-30a-3p, hsa-miR-30a-5p,
hsa-miR-30b-3p, hsa-miR-30b-5p, hsa-miR-30c-1-3p, hsa-miR-30c-2-3p, hsa-miR-30c-5p, hsa-miR-30d-3p, hsa-miR-30d-5p, hsa-miR-30e-3p, hsa-miR-30e-5p, hsa-miR-31-3p, hsa-miR-31-5p, hsa-miR-3116, hsa-miR-3117-5p, hsa-miR-3119, hsa-miR-3120-3p, hsa-miR-3120-5p, hsa-miR-3121-3p, hsa-miR-3121-5p, hsa-miR-3122, hsa-miR-3123, hsa-miR-3124-3p, hsa-miR-3125, hsa-miR-3126-5p, hsa-miR-3127-3p, hsa-miR-3129-3p,
hsa-miR-3129-5p, hsa-miR-3130-3p, hsa-miR-3130-5p, hsa-miR-3133, hsa-miR-3135b, hsa-miR-3136-3p, hsa-miR-3136-5p, hsa-miR-3139, hsa-miR-3140-3p, hsa-miR-3143, hsa-miR-3144-3p, hsa-miR-3144-5p, hsa-miR-3145-3p, hsa-miR-3148, hsa-miR-3149, hsa-miR-3150a-3p, hsa-miR-3150b-3p, hsa-miR-3151-5p, hsa-miR-3153, hsa-miR-3154, hsa-miR-3155a, hsa-miR-3155b, hsa-miR-3156-5p, hsa-miR-3157-3p, hsa-miR-3157-5p,
hsa-miR-3158-5p, hsa-miR-3159, hsa-miR-3160-3p, hsa-miR-3163, hsa-miR-3165, hsa-miR-3166, hsa-miR-3170, hsa-miR-3173-3p, hsa-miR-3173-5p, hsa-miR-3174, hsa-miR-3175, hsa-miR-3176, hsa-miR-3178, hsa-miR-3179, hsa-miR-3180-5p, hsa-miR-3182, hsa-miR-3184-3p, hsa-miR-3185, hsa-miR-3187-3p, hsa-miR-3187-5p, hsa-miR-3188, hsa-miR-3190-3p, hsa-miR-3191-3p, hsa-miR-3191-5p, hsa-miR-3192-5p,
hsa-miR-3194-5p, hsa-miR-3197, hsa-miR-3198, hsa-miR-3199, hsa-miR-32-3p, hsa-miR-32-5p, hsa-miR-3200-5p, hsa-miR-3201, hsa-miR-3202, hsa-miR-320a-3p, hsa-miR-320b, hsa-miR-320c, hsa-miR-320d, hsa-miR-320e, hsa-miR-323a-3p, hsa-miR-323b-3p, hsa-miR-324-3p, hsa-miR-324-5p, hsa-miR-326, hsa-miR-329-3p, hsa-miR-330-3p, hsa-miR-331-3p, hsa-miR-331-5p, hsa-miR-335-3p, hsa-miR-335-5p,
hsa-miR-337-3p, hsa-miR-338-3p, hsa-miR-338-5p, hsa-miR-339-5p, hsa-miR-33a-3p, hsa-miR-33a-5p, hsa-miR-33b-3p, hsa-miR-33b-5p, hsa-miR-340-3p, hsa-miR-340-5p, hsa-miR-342-3p, hsa-miR-342-5p, hsa-miR-345-3p, hsa-miR-345-5p, hsa-miR-346, hsa-miR-34a-3p, hsa-miR-34a-5p, hsa-miR-34b-3p, hsa-miR-34b-5p, hsa-miR-34c-3p, hsa-miR-34c-5p, hsa-miR-3529-3p, hsa-miR-3529-5p, hsa-miR-3605-3p, hsa-miR-3605-5p,
hsa-miR-3609, hsa-miR-361-3p, hsa-miR-361-5p, hsa-miR-3611, hsa-miR-3612, hsa-miR-3613-3p, hsa-miR-3614-5p, hsa-miR-3617-3p, hsa-miR-3619-3p, hsa-miR-362-3p, hsa-miR-3620-3p, hsa-miR-3620-5p, hsa-miR-3622a-3p, hsa-miR-3622b-3p, hsa-miR-3622b-5p, hsa-miR-363-3p, hsa-miR-363-5p, hsa-miR-3646, hsa-miR-3650, hsa-miR-3651, hsa-miR-3652, hsa-miR-3658, hsa-miR-3659, hsa-miR-365a-3p, hsa-miR-365a-5p,
hsa-miR-365b-5p, hsa-miR-3660, hsa-miR-3662, hsa-miR-3663-5p, hsa-miR-3664-3p, hsa-miR-3665, hsa-miR-3666, hsa-miR-3667-3p, hsa-miR-367-3p, hsa-miR-367-5p, hsa-miR-3670, hsa-miR-3671, hsa-miR-3672, hsa-miR-3674, hsa-miR-3675-3p, hsa-miR-3675-5p, hsa-miR-3677-3p, hsa-miR-3677-5p, hsa-miR-3678-3p, hsa-miR-3678-5p, hsa-miR-3679-3p, hsa-miR-3679-5p, hsa-miR-3680-3p, hsa-miR-3680-5p, hsa-miR-3681-3p,
hsa-miR-3681-5p, hsa-miR-3682-3p, hsa-miR-3686, hsa-miR-3688-3p, hsa-miR-3689a-3p, hsa-miR-3689b-3p, hsa-miR-3689c, hsa-miR-3689d, hsa-miR-369-3p, hsa-miR-3690, hsa-miR-3691-3p, hsa-miR-3691-5p, hsa-miR-3692-5p, hsa-miR-370-3p, hsa-miR-3714, hsa-miR-371a-3p, hsa-miR-371a-5p, hsa-miR-371b-3p, hsa-miR-371b-5p, hsa-miR-372-3p, hsa-miR-372-5p, hsa-miR-373-3p, hsa-miR-373-5p, hsa-miR-374a-3p, hsa-miR-374a-5p,
hsa-miR-374b-3p, hsa-miR-374b-5p, hsa-miR-374c-3p, hsa-miR-375-3p, hsa-miR-376a-3p, hsa-miR-376a-5p, hsa-miR-376b-5p, hsa-miR-376c-3p, hsa-miR-376c-5p, hsa-miR-377-3p, hsa-miR-377-5p, hsa-miR-378a-3p, hsa-miR-378a-5p, hsa-miR-378g, hsa-miR-379-3p, hsa-miR-379-5p, hsa-miR-380-3p, hsa-miR-380-5p, hsa-miR-381-3p, hsa-miR-382-5p, hsa-miR-383-3p, hsa-miR-383-5p, hsa-miR-384, hsa-miR-3910, hsa-miR-3911,
hsa-miR-3912-3p, hsa-miR-3912-5p, hsa-miR-3913-3p, hsa-miR-3913-5p, hsa-miR-3914, hsa-miR-3915, hsa-miR-3916, hsa-miR-3918, hsa-miR-3919, hsa-miR-3921, hsa-miR-3922-3p, hsa-miR-3924, hsa-miR-3925-3p, hsa-miR-3925-5p, hsa-miR-3926, hsa-miR-3927-3p, hsa-miR-3927-5p, hsa-miR-3928-3p, hsa-miR-3929, hsa-miR-3934-3p, hsa-miR-3934-5p, hsa-miR-3935, hsa-miR-3937, hsa-miR-3938, hsa-miR-3939,
hsa-miR-3940-5p, hsa-miR-3941, hsa-miR-3942-3p, hsa-miR-3942-5p, hsa-miR-3944-5p, hsa-miR-3972, hsa-miR-3973, hsa-miR-3974, hsa-miR-3975, hsa-miR-3978, hsa-miR-409-3p, hsa-miR-409-5p, hsa-miR-410-3p, hsa-miR-410-5p, hsa-miR-411-3p, hsa-miR-412-3p, hsa-miR-421, hsa-miR-422a, hsa-miR-423-3p, hsa-miR-423-5p, hsa-miR-424-5p, hsa-miR-425-3p, hsa-miR-425-5p, hsa-miR-4251, hsa-miR-4252,
hsa-miR-4253, hsa-miR-4254, hsa-miR-4256, hsa-miR-4257, hsa-miR-4260, hsa-miR-4262, hsa-miR-4263, hsa-miR-4264, hsa-miR-4265, hsa-miR-4266, hsa-miR-4267, hsa-miR-4268, hsa-miR-4269, hsa-miR-4270, hsa-miR-4271, hsa-miR-4272, hsa-miR-4273, hsa-miR-4275, hsa-miR-4276, hsa-miR-4277, hsa-miR-4278, hsa-miR-4279, hsa-miR-4282, hsa-miR-4283, hsa-miR-4284,
hsa-miR-4286, hsa-miR-4287, hsa-miR-4289, hsa-miR-429, hsa-miR-4290, hsa-miR-4292, hsa-miR-4293, hsa-miR-4294, hsa-miR-4295, hsa-miR-4296, hsa-miR-4297, hsa-miR-4298, hsa-miR-4299, hsa-miR-4301, hsa-miR-4302, hsa-miR-4303, hsa-miR-4305, hsa-miR-4306, hsa-miR-4307, hsa-miR-4308, hsa-miR-4309, hsa-miR-431-5p, hsa-miR-4310, hsa-miR-4316, hsa-miR-4319,
hsa-miR-432-5p, hsa-miR-4322, hsa-miR-4324, hsa-miR-4325, hsa-miR-4326, hsa-miR-4328, hsa-miR-4329, hsa-miR-433-3p, hsa-miR-433-5p, hsa-miR-4418, hsa-miR-4421, hsa-miR-4422, hsa-miR-4423-3p, hsa-miR-4423-5p, hsa-miR-4424, hsa-miR-4425, hsa-miR-4426, hsa-miR-4429, hsa-miR-4430, hsa-miR-4433a-3p, hsa-miR-4433a-5p, hsa-miR-4433b-3p, hsa-miR-4433b-5p, hsa-miR-4434, hsa-miR-4435,
hsa-miR-4436a, hsa-miR-4436b-3p, hsa-miR-4436b-5p, hsa-miR-4438, hsa-miR-4439, hsa-miR-4441, hsa-miR-4444, hsa-miR-4445-3p, hsa-miR-4445-5p, hsa-miR-4446-3p, hsa-miR-4446-5p, hsa-miR-4447, hsa-miR-4448, hsa-miR-4450, hsa-miR-4451, hsa-miR-4452, hsa-miR-4453, hsa-miR-4454, hsa-miR-4455, hsa-miR-4456, hsa-miR-4458, hsa-miR-4463, hsa-miR-4464, hsa-miR-4465, hsa-miR-4466,
hsa-miR-4467, hsa-miR-4468, hsa-miR-4469, hsa-miR-4472, hsa-miR-4473, hsa-miR-4474-5p, hsa-miR-4476, hsa-miR-4477a, hsa-miR-4477b, hsa-miR-4478, hsa-miR-448, hsa-miR-4480, hsa-miR-4481, hsa-miR-4482-3p, hsa-miR-4482-5p, hsa-miR-4483, hsa-miR-4485-5p, hsa-miR-4486, hsa-miR-4487, hsa-miR-4489, hsa-miR-4490, hsa-miR-4491, hsa-miR-4492, hsa-miR-4493, hsa-miR-4495,
hsa-miR-4496, hsa-miR-4497, hsa-miR-4498, hsa-miR-449a, hsa-miR-449b-3p, hsa-miR-449b-5p, hsa-miR-449c-5p, hsa-miR-4500, hsa-miR-4504, hsa-miR-4505, hsa-miR-4506, hsa-miR-4507, hsa-miR-4508, hsa-miR-4509, hsa-miR-450a-1-3p, hsa-miR-450a-2-3p, hsa-miR-450b-3p, hsa-miR-450b-5p, hsa-miR-4511, hsa-miR-4512, hsa-miR-4513, hsa-miR-4514, hsa-miR-4516, hsa-miR-4517, hsa-miR-451a,
hsa-miR-451b, hsa-miR-452-5p, hsa-miR-4520-2-3p, hsa-miR-4520-5p, hsa-miR-4521, hsa-miR-4522, hsa-miR-4524a-3p, hsa-miR-4524a-5p, hsa-miR-4524b-3p, hsa-miR-4524b-5p, hsa-miR-4525, hsa-miR-4526, hsa-miR-4528, hsa-miR-4529-3p, hsa-miR-4530, hsa-miR-4531, hsa-miR-4533, hsa-miR-4534, hsa-miR-4535, hsa-miR-4537, hsa-miR-4538, hsa-miR-4539, hsa-miR-454-3p, hsa-miR-455-3p, hsa-miR-4632-3p,
hsa-miR-4632-5p, hsa-miR-4633-3p, hsa-miR-4635, hsa-miR-4637, hsa-miR-4638-3p, hsa-miR-4638-5p, hsa-miR-4639-3p, hsa-miR-4640-5p, hsa-miR-4641, hsa-miR-4643, hsa-miR-4644, hsa-miR-4645-3p, hsa-miR-4645-5p, hsa-miR-4646-3p, hsa-miR-4646-5p, hsa-miR-4647, hsa-miR-4648, hsa-miR-4649-3p, hsa-miR-4650-3p, hsa-miR-4650-5p, hsa-miR-4651, hsa-miR-4652-3p, hsa-miR-4652-5p, hsa-miR-4653-5p, hsa-miR-4654,
hsa-miR-4655-3p, hsa-miR-4655-5p, hsa-miR-4656, hsa-miR-4657, hsa-miR-4659a-3p, hsa-miR-4659b-3p, hsa-miR-466, hsa-miR-4660, hsa-miR-4662a-3p, hsa-miR-4662a-5p, hsa-miR-4662b, hsa-miR-4664-5p, hsa-miR-4665-5p, hsa-miR-4666a-3p, hsa-miR-4666a-5p, hsa-miR-4667-3p, hsa-miR-4667-5p, hsa-miR-4668-3p, hsa-miR-4668-5p, hsa-miR-4670-3p, hsa-miR-4671-3p, hsa-miR-4672, hsa-miR-4673, hsa-miR-4675, hsa-miR-4676-3p,
hsa-miR-4676-5p, hsa-miR-4677-3p, hsa-miR-4678, hsa-miR-4682, hsa-miR-4684-3p, hsa-miR-4684-5p, hsa-miR-4685-3p, hsa-miR-4685-5p, hsa-miR-4686, hsa-miR-4688, hsa-miR-4689, hsa-miR-4690-3p, hsa-miR-4691-3p, hsa-miR-4691-5p, hsa-miR-4692, hsa-miR-4693-3p, hsa-miR-4694-3p, hsa-miR-4695-3p, hsa-miR-4695-5p, hsa-miR-4696, hsa-miR-4697-3p, hsa-miR-4698, hsa-miR-4699-3p, hsa-miR-4700-5p, hsa-miR-4701-3p,
hsa-miR-4701-5p, hsa-miR-4703-5p, hsa-miR-4704-3p, hsa-miR-4706, hsa-miR-4707-3p, hsa-miR-4708-3p, hsa-miR-4709-3p, hsa-miR-4709-5p, hsa-miR-4710, hsa-miR-4711-3p, hsa-miR-4711-5p, hsa-miR-4712-3p, hsa-miR-4713-3p, hsa-miR-4713-5p, hsa-miR-4714-3p, hsa-miR-4715-3p, hsa-miR-4716-3p, hsa-miR-4717-3p, hsa-miR-4717-5p, hsa-miR-4719, hsa-miR-4720-3p, hsa-miR-4720-5p, hsa-miR-4721, hsa-miR-4722-3p, hsa-miR-4722-5p,
hsa-miR-4723-5p, hsa-miR-4725-3p, hsa-miR-4726-3p, hsa-miR-4726-5p, hsa-miR-4727-5p, hsa-miR-4728-3p, hsa-miR-4728-5p, hsa-miR-4729, hsa-miR-4731-3p, hsa-miR-4731-5p, hsa-miR-4732-3p, hsa-miR-4733-3p, hsa-miR-4735-3p, hsa-miR-4735-5p, hsa-miR-4736, hsa-miR-4738-3p, hsa-miR-4739, hsa-miR-4740-3p, hsa-miR-4741, hsa-miR-4742-5p, hsa-miR-4743-3p, hsa-miR-4743-5p, hsa-miR-4744, hsa-miR-4745-3p, hsa-miR-4745-5p

microRNA set: positive regulation of cell migration (GO:0030335)
